Transcription factor: STAG1 (STAG1 cohesin complex component) (part 2 of 5)
Species: Homo sapiens
Database: TFLink, small- and large-scale evidence

Targets, continued:
CT62, CT83, CTAGE1, CTBP1, CTBP2, CTC1, CTCF, CTCFL, CTDNEP1, CTDP1, CTDSP1, CTDSP2, CTDSPL, CTDSPL2, CTF1, CTH, CTHRC1, CTIF, CTNNA1, CTNNA2, CTNNA3, CTNNAL1, CTNNB1, CTNNBIP1, CTNNBL1,
CTNND1, CTNND2, CTNS, CTPS1, CTPS2, CTR9, CTRB1, CTRB2, CTRC, CTRL, CTSA, CTSB, CTSC, CTSD, CTSE, CTSF, CTSG, CTSH, CTSS, CTSV, CTSW, CTSZ, CTTN, CTTNBP2, CTTNBP2NL,
CTU1, CTU2, CTXN1, CTXN2, CTXND1, CUEDC1, CUEDC2, CUL2, CUL3, CUL4A, CUL5, CUL7, CUL9, CUTA, CUTC, CUX1, CUX2, CWC15, CWC22, CWC25, CWC27, CWF19L1, CWF19L2, CWH43, CX3CL1,
CX3CR1, CXADR, CXCL1, CXCL11, CXCL12, CXCL14, CXCL16, CXCL17, CXCL2, CXCL3, CXCL5, CXCR1, CXCR3, CXCR4, CXCR5, CXCR6, CXorf38, CXorf58, CXorf66, CXXC1, CXXC4, CXXC5, CYB561, CYB561A3, CYB561D1,
CYB561D2, CYB5A, CYB5B, CYB5D1, CYB5D2, CYB5R1, CYB5R3, CYB5R4, CYB5R5, CYBA, CYBB, CYBC1, CYBRD1, CYC1, CYCS, CYFIP2, CYLD, CYP11A1, CYP11B2, CYP17A1, CYP1A1, CYP1B1, CYP20A1, CYP24A1, CYP26A1,
CYP26B1, CYP26C1, CYP27A1, CYP27B1, CYP27C1, CYP2E1, CYP2F1, CYP2J2, CYP2R1, CYP2S1, CYP2U1, CYP2W1, CYP39A1, CYP3A43, CYP46A1, CYP4A11, CYP4B1, CYP4F11, CYP4F12, CYP4F2, CYP4F22, CYP4F3, CYP4F8, CYP4V2, CYP4X1,
CYP51A1, CYP7B1, CYREN, CYRIB, CYS1, CYSLTR1, CYSRT1, CYTH1, CYTH2, CYTH3, CYTH4, CYTIP, CYTL1, CYYR1, CZIB, D2HGDH, DAAM1, DAAM2, DAB1, DAB2, DAB2IP, DACH1, DACH2, DACT3, DAD1,
DAG1, DAGLA, DAGLB, DALRD3, DAND5, DAO, DAP, DAP3, DAPK1, DAPK2, DAPK3, DAPL1, DAPP1, DARS1, DARS2, DAZAP1, DAZAP2, DAZL, DBF4, DBF4B, DBH, DBI, DBN1, DBNDD1, DBNDD2,
DBNL, DBP, DBR1, DBT, DBX1, DBX2, DCAF1, DCAF10, DCAF11, DCAF12, DCAF13, DCAF15, DCAF16, DCAF17, DCAF4, DCAF4L2, DCAF5, DCAF6, DCAF7, DCAF8, DCAKD, DCANP1, DCBLD2, DCC, DCD,
DCDC2, DCDC2B, DCDC2C, DCHS1, DCK, DCLK1, DCLK2, DCLK3, DCLRE1A, DCLRE1B, DCLRE1C, DCP1A, DCP1B, DCPH1, DCPS, DCST1, DCST2, DCTD, DCTN1, DCTN2, DCTN3, DCTN4, DCTN5, DCTN6, DCTPP1,
DCUN1D1, DCUN1D2, DCUN1D3, DCUN1D4, DCUN1D5, DCXR, DDA1, DDAH1, DDAH2, DDB1, DDB2, DDC, DDHD1, DDHD2, DDI1, DDI2, DDIT3, DDIT4, DDIT4L, DDN, DDO, DDOST, DDR1, DDR2, DDRGK1,
DDX1, DDX10, DDX11, DDX17, DDX18, DDX19A, DDX19B, DDX20, DDX21, DDX23, DDX24, DDX25, DDX27, DDX28, DDX31, DDX39B, DDX3X, DDX3Y, DDX4, DDX41, DDX42, DDX43, DDX46, DDX47, DDX49,
DDX5, DDX50, DDX51, DDX52, DDX53, DDX54, DDX55, DDX56, DDX59, DDX6, DDX60, DEAF1, DECR1, DECR2, DEDD, DEDD2, DEF6, DEF8, DEFA4, DEFA6, DEFB1, DEFB114, DEFB121, DEFB123, DEFB124,
DEFB136, DEGS1, DEGS2, DEK, DELE1, DELEC1, DEMA1, DENND10, DENND11, DENND1A, DENND1B, DENND1C, DENND2A, DENND2B, DENND2C, DENND2D, DENND3, DENND4A, DENND4B, DENND4C, DENND5A, DENND5B, DENND6A, DENND6B, DENR,
DEPDC1B, DEPDC4, DEPDC5, DEPDC7, DEPP1, DEPTOR, DERA, DERL1, DERL2, DERPC, DES, DESI1, DESI2, DET1, DEXI, DFFA, DFFB, DGAT1, DGAT2, DGCR2, DGCR6, DGCR6L, DGCR8, DGKA, DGKD,
DGKE, DGKG, DGKH, DGKI, DGKQ, DGKZ, DGLUCY, DGUOK, DHCR24, DHCR7, DHDDS, DHDH, DHFR, DHFR2, DHH, DHODH, DHPS, DHRS1, DHRS11, DHRS12, DHRS13, DHRS3, DHRS4, DHRS4L2, DHRS7,
DHRS7B, DHRS7C, DHRSX, DHTKD1, DHX15, DHX16, DHX29, DHX30, DHX33, DHX34, DHX35, DHX36, DHX37, DHX38, DHX40, DHX57, DHX58, DHX8, DHX9, DIABLO, DIAPH1, DIAPH2, DIAPH3, DICER1, DIDO1,
DIMT1, DIO1, DIO2, DIO3, DIP2A, DIP2B, DIP2C, DIP2C-AS1, DIPK1A, DIPK1B, DIPK1C, DIPK2A, DIRAS1, DIRAS2, DIRAS3, DIS3, DIS3L, DIS3L2, DISC1, DISP2, DISP3, DIXDC1, DKC1, DKFZp434P228, DKK1,
DKK3, DKK4, DKKL1, DLAT, DLC1, DLD, DLEC1, DLEU1, DLG1, DLG2, DLG3, DLG4, DLG5, DLGAP1, DLGAP3, DLGAP4, DLGAP5, DLK1, DLK2, DLL3, DLL4, DLST, DLX1, DLX2, DLX3,
DLX4, DLX5, DLX6, DMAC2, DMAC2L, DMAP1, DMBX1, DMC1, DMD, DMGDH, DMKN, DMPK, DMRT1, DMRT2, DMRT3, DMRTA1, DMRTA2, DMRTB1, DMRTC2, DMTF1, DMTN, DMWD, DMXL1, DMXL2, DNA2,
DNAAF1, DNAAF10, DNAAF11, DNAAF19, DNAAF2, DNAAF3, DNAAF4, DNAAF5, DNAAF6, DNAAF8, DNAAF9, DNAH1, DNAH10, DNAH11, DNAH12, DNAH14, DNAH17, DNAH2, DNAH3, DNAH5, DNAH6, DNAH7, DNAH8, DNAH9, DNAI1,
DNAI2, DNAI3, DNAI4, DNAI7, DNAJA1, DNAJA2, DNAJA3, DNAJA4, DNAJB1, DNAJB11, DNAJB12, DNAJB13, DNAJB14, DNAJB2, DNAJB4, DNAJB5, DNAJB6, DNAJB8, DNAJB9, DNAJC1, DNAJC10, DNAJC11, DNAJC12, DNAJC13, DNAJC14,
DNAJC15, DNAJC16, DNAJC17, DNAJC18, DNAJC19, DNAJC2, DNAJC21, DNAJC22, DNAJC24, DNAJC25, DNAJC25-GNG10, DNAJC27, DNAJC28, DNAJC3, DNAJC30, DNAJC4, DNAJC5, DNAJC5B, DNAJC5G, DNAJC6, DNAJC7, DNAJC8, DNAJC9, DNAL1, DNALI1,
DNASE1, DNASE1L1, DNASE1L2, DNASE1L3, DNASE2, DND1, DNER, DNHD1, DNLZ, DNM1, DNM1L, DNM2, DNM3, DNMBP, DNMT1, DNMT3A, DNMT3B, DNMT3L, DNPEP, DNPH1, DNTT, DNTTIP1, DNTTIP2, DOC2A, DOC2B,
DOCK1, DOCK10, DOCK11, DOCK2, DOCK3, DOCK4, DOCK5, DOCK6, DOCK7, DOCK8, DOCK9, DOHH, DOK1, DOK2, DOK3, DOK4, DOK5, DOK6, DOK7, DOLK, DOLPP1, DONSON, DOP1A, DOP1B, DORIP1,
DOT1L, DPAGT1, DPCD, DPEP1, DPEP2, DPEP2NB, DPEP3, DPF1, DPF2, DPF3, DPH1, DPH2, DPH3, DPH5, DPH6, DPH7, DPM1, DPM2, DPM3, DPP3, DPP4, DPP6, DPP7, DPP8, DPP9,
DPPA2, DPPA5, DPRX, DPY19L1, DPY19L3, DPY19L4, DPY30, DPYD, DPYS, DPYSL2, DPYSL3, DPYSL4, DPYSL5, DQX1, DR1, DRAM1, DRAM2, DRAP1, DRAXIN, DRC1, DRC10, DRC11, DRC11L, DRC12, DRC2,
DRC3, DRC4, DRC5, DRC7, DRC8, DRC9, DRD1, DRD2, DRD3, DRG1, DRG2, DRGX, DRICH1, DROSHA, DSC2, DSC3, DSCAM, DSCAML1, DSCC1, DSE, DSG2, DSN1, DSP, DST, DSTN,
DSTYK, DTD1, DTD2, DTHD1, DTL, DTNA, DTNB, DTNBP1, DTWD1, DTWD2, DTX1, DTX3, DTX3L, DTX4, DTYMK, DUOX1, DUOX2, DUOXA1, DUOXA2, DUS1L, DUS2, DUS3L, DUS4L, DUSP1, DUSP10,
DUSP11, DUSP12, DUSP13B, DUSP15, DUSP16, DUSP18, DUSP19, DUSP2, DUSP22, DUSP23, DUSP28, DUSP3, DUSP4, DUSP5, DUSP6, DUSP7, DUSP9, DUT, DVL1, DVL2, DVL3, DXO, DYDC1, DYM, DYNC1H1,
DYNC1I1, DYNC1I2, DYNC1LI1, DYNC1LI2, DYNC2H1, DYNC2I1, DYNC2I2, DYNC2LI1, DYNLL1, DYNLL2, DYNLRB1, DYNLRB2, DYNLT1, DYNLT2, DYNLT2B, DYNLT3, DYNLT4, DYNLT5, DYRK1A, DYRK1B, DYRK2, DYRK3, DYRK4, DYSF, DZANK1,
DZIP1, DZIP1L, DZIP3, E2F1, E2F2, E2F3, E2F4, E2F5, E2F6, E2F7, E2F8, E4F1, EAF1, EAF2, EAPP, EARS2, EBAG9, EBF1, EBF2, EBF3, EBF4, EBI3, EBNA1BP2, EBPL, ECD,
ECE1, ECE2, ECEL1, ECH1, ECHDC1, ECHDC2, ECHDC3, ECHS1, ECI1, ECI2, ECM1, ECRG4, ECSCR, ECSIT, ECT2, ECT2L, EDAR, EDARADD, EDC3, EDC4, EDDM13, EDEM1, EDEM2, EDEM3, EDF1,
EDIL3, EDN1, EDN2, EDN3, EDNRA, EDRF1, EEA1, EED, EEF1A1, EEF1A2, EEF1AKMT1, EEF1AKMT2, EEF1AKMT3, EEF1AKMT4, EEF1AKMT4-ECE2, EEF1B2, EEF1D, EEF1E1, EEF1E1-BLOC1S5, EEF1G, EEF2, EEF2K, EEF2KMT, EEFSEC, EEIG1,
EEIG2, EEPD1, EFCAB10, EFCAB11, EFCAB12, EFCAB14, EFCAB6, EFCAB7, EFCC1, EFEMP2, EFHB, EFHC1, EFHC2, EFHD1, EFHD2, EFL1, EFNA1, EFNA2, EFNA3, EFNA4, EFNA5, EFNB1, EFNB2, EFNB3, EFR3A,
EFR3B, EFS, EFTUD2, EGF, EGFL7, EGFL8, EGFLAM, EGFR, EGLN2, EGLN3, EGR1, EGR2, EGR3, EGR4, EHBP1, EHBP1L1, EHD1, EHD2, EHD3, EHD4, EHF, EHHADH, EHMT1, EI24, EID1,
EID2, EID2B, EID3, EIF1, EIF1AD, EIF1AX, EIF1AY, EIF1B, EIF2A, EIF2AK1, EIF2AK2, EIF2AK3, EIF2AK4, EIF2B1, EIF2B2, EIF2B3, EIF2B4, EIF2B5, EIF2D, EIF2S1, EIF2S2, EIF2S3, EIF3A, EIF3B, EIF3D,
EIF3E, EIF3F, EIF3G, EIF3H, EIF3I, EIF3J, EIF3K, EIF3L, EIF3M, EIF4A1, EIF4A2, EIF4A3, EIF4B, EIF4E, EIF4E1B, EIF4E3, EIF4EBP1, EIF4EBP2, EIF4EBP3, EIF4ENIF1, EIF4G1, EIF4G2, EIF4G3, EIF4H, EIF5,
EIF5A2, EIF5B, EIF6, EIPR1, ELAC1, ELAC2, ELAPOR1, ELAPOR2, ELAVL1, ELAVL2, ELAVL3, ELAVL4, ELF1, ELF2, ELF3, ELF4, ELF5, ELFN1, ELFN2, ELK1, ELK3, ELK4, ELL, ELL2, ELL3,
ELMO1, ELMO2, ELMO3, ELMOD1, ELMOD2, ELMOD3, ELN, ELOA, ELOA2, ELOB, ELOC, ELOF1, ELOVL1, ELOVL2, ELOVL3, ELOVL4, ELOVL5, ELOVL6, ELOVL7, ELP1, ELP2, ELP3, ELP5, ELP6, EMC1,
EMC10, EMC2, EMC3, EMC4, EMC6, EMC7, EMC8, EMC9, EMD, EME1, EME2, EMG1, EMID1, EMILIN1, EMILIN2, EMILIN3, EML1, EML2, EML3, EML4, EML5, EML6, EMP1, EMP2, EMP3,
EMSY, EMX1, EMX2, EN1, EN2, ENAH, ENC1, ENDOD1, ENDOG, ENDOV, ENG, ENGASE, ENHO, ENKD1, ENKUR, ENO1, ENO2, ENO3, ENO4, ENOPH1, ENOSF1, ENOX1, ENOX2, ENPP1, ENPP2,
ENPP3, ENPP4, ENPP5, ENSA, ENTHD1, ENTPD2, ENTPD3, ENTPD4, ENTPD5, ENTPD6, ENTPD7, ENTPD8, ENTR1, ENTREP1, ENTREP3, ENY2, EOGT, EOLA2, EOMES, EP300, EP400, EP400P1, EPB41, EPB41L2, EPB41L3,
EPB41L4A, EPB41L4B, EPB41L5, EPB42, EPC1, EPC2, EPCAM, EPDR1, EPG5, EPGN, EPHA1, EPHA10, EPHA2, EPHA3, EPHA4, EPHA5, EPHA6, EPHA7, EPHA8, EPHB1, EPHB2, EPHB3, EPHB4, EPHB6, EPHX1,
EPHX3, EPHX4, EPM2AIP1, EPN1, EPN2, EPN3, EPO, EPOR, EPPIN, EPPK1, EPRS1, EPS15, EPS15L1, EPS8, EPS8L1, EPS8L2, EPS8L3, EPSTI1, EPX, ERAL1, ERAP1, ERAP2, ERAS, ERBB2, ERBB3,
ERBB4, ERBIN, ERC1, ERC2, ERCC1, ERCC3, ERCC4, ERCC5, ERCC6, ERCC6L, ERCC6L2, ERCC8, ERF, ERFE, ERFL, ERG28, ERGIC1, ERGIC2, ERGIC3, ERH, ERI1, ERI2, ERI3, ERICH1, ERICH3,
ERICH4, ERICH6, ERICH6B, ERLEC1, ERLIN1, ERLIN2, ERLN, ERMAP, ERMARD, ERMN, ERMP1, ERN1, ERN2, ERO1A, ERO1B, ERP29, ERP44, ERRFI1, ERV3-1, ERVFRD-1, ERVK3-1, ERVMER34-1, ERVV-1, ESAM, ESCO1,
ESD, ESF1, ESPL1, ESPN, ESPNL, ESR1, ESR2, ESRP1, ESRP2, ESRRA, ESRRB, ESRRG, ESS2, ESX1, ESYT1, ESYT2, ESYT3, ETAA1, ETF1, ETFA, ETFB, ETFBKMT, ETFDH, ETFRF1, ETHE1,
ETNK1, ETNK2, ETNPPL, ETS1, ETS2, ETV1, ETV2, ETV3, ETV3L, ETV5, ETV6, ETV7, EVA1A, EVA1B, EVA1C, EVC, EVC2, EVI2A, EVI5, EVI5L, EVL, EVPL, EVX1, EVX2, EWSR1,
EXD1, EXD2, EXD3, EXO1, EXO5, EXOC1, EXOC2, EXOC3, EXOC3L1, EXOC3L2, EXOC3L4, EXOC4, EXOC5, EXOC6B, EXOC7, EXOC8, EXOG, EXOSC1, EXOSC10, EXOSC2, EXOSC3, EXOSC4, EXOSC5, EXOSC6, EXOSC7,
EXOSC8, EXOSC9, EXPH5, EXT1, EXT2, EXTL1, EXTL2, EXTL3, EYA1, EYA2, EYA3, EYA4, EZH1, EZH2, EZR, F10, F11R, F12, F13A1, F2, F2R, F2RL1, F2RL3, F3, F5,
F7, F8, FA2H, FAABTP, FAAH, FAAH2, FAAP100, FAAP20, FAAP24, FABP1, FABP5, FABP6, FADD, FADS1, FADS2, FADS3, FADS6, FAF1, FAF2, FAH, FAHD1, FAHD2A, FAIM, FAIM2, FAM107A,
FAM107B, FAM110A, FAM110B, FAM110C, FAM110D, FAM111A, FAM111B, FAM114A1, FAM114A2, FAM117B, FAM120A, FAM120A2P, FAM120AOS, FAM120C, FAM124A, FAM131A, FAM131B, FAM131C, FAM133A, FAM133B, FAM135A, FAM135B, FAM13A, FAM13B, FAM13C,
FAM149A, FAM149B1, FAM151A, FAM151B, FAM156A, FAM161A, FAM161B, FAM162A, FAM162B, FAM163A, FAM163B, FAM167A, FAM167B, FAM168A, FAM168B, FAM169A, FAM170B, FAM171A1, FAM171A2, FAM171B, FAM174A, FAM174B, FAM174C, FAM177A1, FAM177B,
FAM178B, FAM180A, FAM180B, FAM181B, FAM182B, FAM184A, FAM184B, FAM185A, FAM186B, FAM187A, FAM187B, FAM193A, FAM193B, FAM194C, FAM199X, FAM204A, FAM209A, FAM20A, FAM20B, FAM216A, FAM217A, FAM217B, FAM218A, FAM219A, FAM219B,
FAM220A, FAM221A, FAM221B, FAM222A, FAM222B, FAM227A, FAM227B, FAM228A, FAM228B, FAM229A, FAM229B, FAM234A, FAM234B, FAM237A, FAM237B, FAM241A, FAM241B, FAM24B, FAM32A, FAM3A, FAM3B, FAM3C, FAM3D, FAM43A, FAM43B,
FAM47E, FAM50A, FAM50B, FAM53A, FAM53B, FAM53C, FAM76A, FAM76B, FAM78A, FAM78B, FAM81A, FAM89A, FAM89B, FAM8A1, FAM91A1, FAN1, FANCA, FANCB, FANCC, FANCD2, FANCD2OS, FANCE, FANCG, FANCI, FANCL,
FANCM, FAR1, FAR2, FARP1, FARP2, FARS2, FARSB, FAS, FASLG, FASN, FASTK, FASTKD1, FASTKD2, FASTKD3, FASTKD4, FASTKD5, FAT1, FAT2, FAT3, FAT4, FATE1, FAU, FAXC, FBF1, FBH1,
FBL, FBLIM1, FBLL1, FBLN1, FBLN2, FBLN5, FBLN7, FBN1, FBN3, FBP1, FBRS, FBRSL1, FBXL12, FBXL13, FBXL14, FBXL15, FBXL16, FBXL17, FBXL18, FBXL19, FBXL2, FBXL20, FBXL22, FBXL3, FBXL4,
FBXL5, FBXL6, FBXL7, FBXL8, FBXL9P, FBXO10, FBXO11, FBXO15, FBXO16, FBXO17, FBXO2, FBXO21, FBXO22, FBXO24, FBXO25, FBXO27, FBXO28, FBXO3, FBXO30, FBXO31, FBXO32, FBXO33, FBXO34, FBXO36, FBXO38,
FBXO39, FBXO4, FBXO41, FBXO42, FBXO43, FBXO44, FBXO45, FBXO46, FBXO47, FBXO48, FBXO5, FBXO6, FBXO7, FBXO8, FBXO9, FBXW11, FBXW12, FBXW2, FBXW4, FBXW5, FBXW7, FBXW8, FBXW9, FCAMR, FCER1G,
FCER2, FCF1, FCGRT, FCHO1, FCHO2, FCHSD1, FCHSD2, FCMR, FCN1, FCN2, FCN3, FCRL2, FCRL4, FCRL5, FCRL6, FCSK, FDPS, FDX1, FDX2, FDXACB1, FDXR, FECH, FEM1A, FEM1B, FEM1C,
FEN1, FER, FER1L5, FERMT1, FERMT2, FERMT3, FERRY3, FES, FETUB, FEV, FEZ1, FEZ2, FEZF1, FEZF2, FFAR1, FFAR4, FGA, FGD1, FGD2, FGD3, FGD4, FGD5, FGD6, FGF1, FGF11,
FGF13, FGF14, FGF16, FGF17, FGF18, FGF19, FGF2, FGF20, FGF21, FGF22, FGF3, FGF4, FGF5, FGF6, FGF7, FGF8, FGF9, FGFBP2, FGFR1, FGFR1OP2, FGFR2, FGFR3, FGFR4, FGFRL1, FGGY,
FGL2, FGR, FH, FHAD1, FHDC1, FHIP1A, FHIP1B, FHIP2A, FHIP2B, FHIT, FHL1, FHL2, FHL3, FHOD1, FHOD3, FIBCD1, FIBIN, FIBP, FICD, FIG4, FIGLA, FIGN, FIGNL1, FIGNL2, FILIP1L,
FIMP1, FIP1L1, FIS1, FITM1, FITM2, FIZ1, FJX1, FKBP10, FKBP11, FKBP14, FKBP15, FKBP1A, FKBP1B, FKBP2, FKBP3, FKBP4, FKBP5, FKBP7, FKBP8, FKBP9, FKBPL, FKRP, FKTN, FLAD1, FLCN,
FLI1, FLII, FLNA, FLNB, FLNC, FLOT1, FLOT2, FLRT1, FLRT2, FLRT3, FLT1, FLT3, FLT3LG, FLT4, FLVCR1, FLVCR2, FLYWCH1, FLYWCH2, FMC1, FMN1, FMNL1, FMNL2, FMNL3, FMO4, FMO5,
FMOD, FMR1, FN1, FN3K, FN3KRP, FNBP1, FNBP1L, FNBP4, FNDC1, FNDC10, FNDC11, FNDC3A, FNDC3B, FNDC4, FNDC5, FNDC8, FNIP1, FNIP2, FNTB, FOCAD, FOLR1, FOLR3, FOS, FOSB, FOSL1,
FOSL2, FOXA1, FOXA2, FOXA3, FOXB1, FOXB2, FOXC1, FOXC2, FOXD1, FOXD2, FOXD3, FOXE1, FOXE3, FOXF1, FOXF2, FOXG1, FOXH1, FOXI1, FOXI2, FOXI3, FOXJ1, FOXJ2, FOXJ3, FOXK1, FOXK2,
FOXL1, FOXL2, FOXL2NB, FOXL3, FOXM1, FOXN1, FOXN2, FOXN3, FOXN4, FOXO1, FOXO3, FOXO4, FOXO6, FOXP1, FOXP2, FOXP4, FOXQ1, FOXR1, FOXRED1, FOXRED2, FOXS1, FPGS, FPGT, FRA10AC1, FRAS1,
FRAT1, FRAT2, FREM2, FREM3, FREY1, FRG1, FRK, FRMD1, FRMD3, FRMD4B, FRMD5, FRMD6, FRMD8, FRMPD1, FRMPD2, FRMPD4, FRRS1, FRRS1L, FRS2, FRS3, FRY, FRYL, FRZB, FSAF1, FSCN1,
FSCN2, FSCN3, FSD1, FSD1L, FSD2, FSIP1, FSIP2, FST, FSTL1, FSTL3, FSTL4, FSTL5, FTCD, FTCDNL1, FTH1, FTHL17, FTL, FTMT, FTO, FTSJ1, FTSJ3, FUBP1, FUBP3, FUCA1, FUCA2,
FUNDC1, FUNDC2, FUOM, FURIN, FUS, FUT1, FUT2, FUT3, FUT4, FUT5, FUT6, FUT7, FUT8, FUT9, FUZ, FXN, FXR1, FXR2, FXYD1, FXYD2, FXYD3, FXYD4, FXYD5, FXYD6, FXYD7,
FYB2, FYCO1, FYN, FYRD1, FYTTD1, FZD1, FZD10, FZD2, FZD3, FZD4, FZD5, FZD6, FZD7, FZD8, FZD9, FZR1, G0S2, G2E3, G3BP1, G3BP2, G6PC3, G6PD, GAA, GAB1, GAB2,
GAB4, GABARAP, GABARAPL2, GABBR1, GABBR2, GABPA, GABPB1, GABPB2, GABRA5, GABRB1, GABRB2, GABRB3, GABRD, GABRE, GABRG1, GABRG3, GABRQ, GAD1, GAD2, GADD45A, GADD45B, GADD45G, GADD45GIP1, GADL1, GAK,
GAL, GAL3ST1, GAL3ST2, GAL3ST3, GAL3ST4, GALC, GALE, GALK1, GALK2, GALM, GALNS, GALNT1, GALNT10, GALNT11, GALNT12, GALNT13, GALNT14, GALNT15, GALNT16, GALNT17, GALNT18, GALNT2, GALNT3, GALNT4, GALNT5,
GALNT6, GALNT7, GALNT8, GALNT9, GALNTL5, GALNTL6, GALR1, GALR2, GALR3, GALT, GAMT, GAN, GANAB, GANC, GAPDH, GAPDHS, GAPVD1, GAR1, GAREM1, GAREM2, GARIN5A, GARIN6, GARNL3, GARS1, GART,
GAS1, GAS2, GAS2L1, GAS2L2, GAS2L3, GAS6, GAS7, GASK1A, GASK1B, GAST, GATA1, GATA2, GATA3, GATA4, GATA5, GATA6, GATAD1, GATAD2A, GATAD2B, GATB, GATC, GATD1, GATM, GBA1, GBA2,
GBF1, GBGT1, GBP1, GBP2, GBP5, GBX1, GBX2, GCA, GCAT, GCC1, GCC2, GCDH, GCFC2, GCG, GCGR, GCH1, GCHFR, GCKR, GCLC, GCLM, GCM2, GCN1, GCNT1, GCNT2, GCNT7,
GCSAM, GCSH, GDA, GDAP1, GDAP1L1, GDAP2, GDE1, GDF1, GDF10, GDF11, GDF15, GDF2, GDF5, GDF5-AS1, GDF6, GDF7, GDF9, GDI1, GDI2, GDNF, GDPD1, GDPD3, GDPD4, GDPD5, GDPGP1,
GEM, GEMIN2, GEMIN4, GEMIN5, GEMIN6, GEMIN7, GEMIN8, GEN1, GET1, GET3, GET4, GFAP, GFER, GFI1, GFI1B, GFM1, GFM2, GFOD1, GFOD2, GFPT1, GFPT2, GFRA1, GFRA2, GFRA3, GFRA4,
GFUS, GFY, GGA1, GGA2, GGA3, GGACT, GGCT, GGCX, GGH, GGN, GGNBP2, GGPS1, GGT1, GGT6, GGT7, GH1, GH2, GHDC, GHITM, GHR, GHRHR, GHRL, GHSR, GID4, GID8,
GIGYF1, GIGYF2, GIMAP1, GIMAP1-GIMAP5, GIMAP2, GIMAP5, GIMAP6, GIMAP7, GIMAP8, GIMD1, GIN1, GINM1, GINS1, GINS2, GINS3, GINS4, GIP, GIPC1, GIPC2, GIPC3, GIPR, GIT1, GIT2, GJA1, GJA3,
GJA4, GJB2, GJB3, GJB4, GJB5, GJB6, GJC1, GJC2, GJC3, GJD2, GJD3, GK, GK5, GKAP1, GLA, GLB1, GLB1L, GLB1L2, GLB1L3, GLCCI1, GLCE, GLDC, GLDN, GLE1, GLG1,
GLI1, GLI2, GLI3, GLI4, GLIPR1L1, GLIPR1L2, GLIPR2, GLIS1, GLIS2, GLIS3, GLMN, GLMP, GLO1, GLOD4, GLOD5, GLP1R, GLRA1, GLRA2, GLRA3, GLRB, GLRX, GLRX2, GLRX3, GLRX5, GLS,
GLS2, GLT1D1, GLT8D1, GLT8D2, GLTP, GLTPD2, GLUD1, GLUD2, GLUL, GLYATL1, GLYATL2, GLYCTK, GLYR1, GM2A, GMCL1, GMDS, GMEB1, GMEB2, GMFB, GMFG, GMIP, GML, GMNN, GMPPA, GMPPB,
GMPR, GMPR2, GMPS, GNA11, GNA12, GNA13, GNA14, GNA15, GNAI1, GNAI2, GNAI3, GNAL, GNAO1, GNAQ, GNAS, GNAT1, GNAT2, GNAZ, GNB1, GNB1L, GNB2, GNB3, GNB4, GNB5, GNG10,
GNG11, GNG12, GNG13, GNG14, GNG3, GNG4, GNG5, GNG7, GNG8, GNGT2, GNL1, GNL2, GNL3, GNL3L, GNLY, GNMT, GNPAT, GNPDA1, GNPDA2, GNPNAT1, GNPTAB, GNPTG, GNRH2, GNS, GOLGA1,
GOLGA2, GOLGA3, GOLGA4, GOLGA5, GOLGA6A, GOLGA7, GOLGA7B, GOLGA8A, GOLGA8B, GOLGA8M, GOLGB1, GOLIM4, GOLM2, GOLPH3, GOLPH3L, GOLT1A, GOLT1B, GON4L, GON7, GOPC, GORAB, GORASP1, GORASP2, GOSR1, GOSR2,
GOT1, GOT1L1, GOT2, GP1BA, GP1BB, GP9, GPA33, GPAA1, GPALPP1, GPAM, GPAT3, GPAT4, GPATCH1, GPATCH11, GPATCH2, GPATCH2L, GPATCH3, GPATCH4, GPATCH8, GPBAR1, GPBP1, GPBP1L1, GPC1, GPC2, GPC4,
GPC5, GPC6, GPCPD1, GPD1, GPD1L, GPD2, GPER1, GPHA2, GPHB5, GPHN, GPHRA, GPHRB, GPI, GPIHBP1, GPKOW, GPLD1, GPM6A, GPM6B, GPN1, GPN2, GPN3, GPNMB, GPR101, GPR107, GPR108,
GPR132, GPR135, GPR137, GPR137B, GPR137C, GPR139, GPR141, GPR142, GPR143, GPR146, GPR148, GPR149, GPR150, GPR152, GPR153, GPR155, GPR156, GPR157, GPR158, GPR15LG, GPR160, GPR162, GPR17, GPR171, GPR173,
GPR176, GPR18, GPR180, GPR183, GPR19, GPR21, GPR25, GPR26, GPR27, GPR3, GPR31, GPR35, GPR37, GPR37L1, GPR39, GPR4, GPR45, GPR50, GPR52, GPR61, GPR62, GPR63, GPR68, GPR75, GPR78,
GPR83, GPR87, GPRASP1, GPRC5A, GPRC5B, GPRC5C, GPRIN1, GPRIN2, GPRIN3, GPS1, GPS2, GPSM1, GPSM3, GPT, GPT2, GPX1, GPX2, GPX3, GPX4, GPX7, GPX8, GRAMD1A, GRAMD1B, GRAMD1C, GRAMD2A,
GRAMD2B, GRAMD4, GRAP2, GRB10, GRB14, GRB2, GRB7, GREB1, GREB1L, GREP1, GRHL1, GRHL2, GRHL3, GRHPR, GRIA1, GRIA2, GRIA4, GRID1, GRID2IP, GRIFIN, GRIK2, GRIK3, GRIK4, GRIK5, GRIN1,
GRIN2A, GRIN2B, GRIN2C, GRIN2D, GRIN3A, GRIN3B, GRINA, GRIP1, GRIP2, GRIPAP1, GRK1, GRK2, GRK3, GRK4, GRK5, GRK6, GRK7, GRM1, GRM2, GRM3, GRM4, GRM5, GRM6, GRM8, GRN,
GRP, GRPEL1, GRPEL2, GRPR, GRSF1, GRTP1, GRWD1, GRXCR2, GSAP, GSC, GSC2, GSDMA, GSDMB, GSDMD, GSDME, GSE1, GSG1L, GSK3A, GSK3B, GSKIP, GSN, GSPT1, GSR, GSS, GSTA1,
GSTA2, GSTA4, GSTCD, GSTM1, GSTM2, GSTM3, GSTM4, GSTM5, GSTO2, GSTP1, GSTZ1, GSX1, GSX2, GTF2A1, GTF2A1L, GTF2A2, GTF2B, GTF2E1, GTF2E2, GTF2F1, GTF2F2, GTF2H1, GTF2H2C, GTF2H3, GTF2H5,
GTF2I, GTF2IRD1, GTF2IRD2B, GTF3A, GTF3C1, GTF3C2, GTF3C3, GTF3C4, GTF3C5, GTF3C6, GTPBP1, GTPBP10, GTPBP2, GTPBP3, GTPBP4, GTPBP8, GTSE1, GTSF1, GTSF1L, GUCA1A, GUCA1B, GUCA2A, GUCA2B, GUCD1, GUCY1A2,
GUCY1B1, GUCY2C, GUCY2D, GUF1, GUK1, GULP1, GUSB, GVQW3, GXYLT1, GXYLT2, GYG1, GYPC, GYS1, GZF1, GZMB, GZMM, H1-0, H1-1, H1-10, H1-2, H1-3, H1-4, H1-5, H1-6, H1-8,
H2AC1, H2AC11, H2AC12, H2AC14, H2AC18, H2AC20, H2AC21, H2AC25, H2AC4, H2AC6, H2AC7, H2AJ, H2AX, H2AZ1, H2AZ2, H2BC1, H2BC11, H2BC12, H2BC14, H2BC15, H2BC17, H2BC18, H2BC21, H2BC26, H2BC3,
H2BC4, H2BC5, H2BC9, H2BK1, H3-3A, H3-4, H3C1, H3C15, H4C1, H6PD, HAAO, HABP2, HABP4, HACD1, HACD2, HACD3, HACD4, HACE1, HACL1, HACL2, HADH, HADHA, HADHB, HAGH, HAGHL,
HAL, HAMP, HAND1, HAND2, HAO2, HAP1, HAPLN1, HAPLN2, HAPLN3, HAPLN4, HAPSTR1, HARBI1, HARS1, HARS2, HAS1, HAS2, HAS3, HASPIN, HAT1, HAUS1, HAUS2, HAUS3, HAUS4, HAUS5, HAUS6,
HAUS7, HAUS8, HAVCR1, HAVCR2, HAX1, HBA1, HBD, HBEGF, HBM, HBP1, HBQ1, HBS1L, HBZ, HCAR1, HCAR3, HCCS, HCFC1, HCFC1R1, HCFC2, HCK, HCN1, HCN2, HCN3, HCRT, HCRTR1,
HCST, HDAC1, HDAC10, HDAC11, HDAC2, HDAC3, HDAC4, HDAC5, HDAC6, HDAC7, HDAC8, HDAC9, HDDC3, HDGF, HDGFL2, HDGFL3, HDHD2, HDHD3, HDHD5, HDIP1, HDLBP, HEATR1, HEATR3, HEATR5A, HEATR5B,
HEATR6, HEBP1, HEBP2, HECA, HECTD1, HECTD2, HECTD3, HECTD4, HECW1, HECW2, HEG1, HELB, HELLS, HELQ, HELT, HELZ, HELZ2, HEMK1, HEMK2, HENMT1, HEPACAM2, HEPN1, HERC1, HERC2, HERC3,
HERC4, HERC5, HERC6, HERPUD1, HERPUD2, HES1, HES2, HES3, HES4, HES6, HES7, HESX1, HEXA, HEXB, HEXD, HEXIM1, HEXIM2, HEY1, HEY2, HEYL, HFM1, HGD, HGFAC, HGH1, HGS,
HGSNAT, HHATL, HHEX, HHIP, HHIPL1, HHIPL2, HIBADH, HIBCH, HIC1, HID1, HIF1A, HIF1AN, HIGD1A, HIGD1B, HIGD1C, HIGD2A, HIGD2B, HIKESHI, HILPDA, HINFP, HINT1, HINT2, HINT3, HIP1, HIP1R,
HIPK1, HIPK2, HIPK3, HIPK4, HIRA, HIRIP3, HIVEP1, HIVEP3, HJURP, HJV, HK2, HK3, HKDC1, HLA-DMA, HLA-DMB, HLA-DOA, HLA-DPA1, HLA-DQA1, HLCS, HLF, HLTF, HLX, HM13, HMBOX1, HMBS,
HMCES, HMCN1, HMCN2, HMG20A, HMG20B, HMGA1, HMGA2, HMGB1, HMGB2, HMGB3, HMGB4, HMGCL, HMGCLL1, HMGCR, HMGCS1, HMGCS2, HMGN1, HMGN2, HMGN3, HMGN4, HMGN5, HMGXB3, HMGXB4, HMHB1, HMMR,
HMOX1, HMOX2, HMSD, HMX1, HMX2, HMX3, HNF1A, HNF4A, HNF4G, HNMT, HNRNPA0, HNRNPA1, HNRNPA2B1, HNRNPA3, HNRNPAB, HNRNPD, HNRNPDL, HNRNPF, HNRNPH2, HNRNPH3, HNRNPK, HNRNPL, HNRNPLL, HNRNPM, HNRNPR,
HNRNPU, HNRNPUL1, HNRNPUL2, HNRNPUL2-BSCL2, HOATZ, HOGA1, HOMER1, HOMER2, HOMER3, HOMEZ, HOOK1, HOOK2, HOOK3, HOPX, HORMAD1, HORMAD2, HOXA1, HOXA10, HOXA11, HOXA13, HOXA2, HOXA3, HOXA4, HOXA5, HOXA6,
HOXA7, HOXA9, HOXB1, HOXB13, HOXB2, HOXB3, HOXB4, HOXB5, HOXB6, HOXB7, HOXB8, HOXB9, HOXC10, HOXC11, HOXC12, HOXC13, HOXC4, HOXC5, HOXC6, HOXC8, HOXC9, HOXD1, HOXD10, HOXD11, HOXD12,
HOXD13, HOXD3, HOXD4, HOXD8, HOXD9, HP1BP3, HPCA, HPCAL1, HPCAL4, HPDL, HPF1, HPGD, HPGDS, HPN, HPR, HPRT1, HPS1, HPS3, HPS4, HPS5, HPS6, HPSE, HPSE2, HPX, HR,
HRAS, HRC, HRCT1, HRH1, HRH2, HRH3, HRK, HROB, HS1BP3, HS2ST1, HS3ST1, HS3ST2, HS3ST3A1, HS3ST3B1, HS3ST4, HS3ST5, HS6ST1, HS6ST3, HSBP1, HSBP1L1, HSCB, HSD11B1L, HSD11B2, HSD17B1, HSD17B10,
HSD17B11, HSD17B12, HSD17B14, HSD17B2, HSD17B4, HSD17B6, HSD17B7, HSD3B7, HSDL1, HSDL2, HSF1, HSF2, HSF2BP, HSF4, HSF5, HSH2D, HSP90AA1, HSP90AB1, HSP90B1, HSPA12A, HSPA12B, HSPA13, HSPA14, HSPA2, HSPA4,
HSPA4L, HSPA5, HSPA6, HSPA9, HSPB1, HSPB2, HSPB2-C11orf52, HSPB6, HSPB7, HSPB8, HSPB9, HSPBAP1, HSPBP1, HSPD1, HSPE1, HSPE1-MOB4, HSPG2, HSPH1, HTATIP2, HTATSF1, HTD2, HTR1A, HTR1B, HTR1E, HTR2A,
HTR2C, HTR3A, HTR3C, HTR5A, HTR6, HTR7, HTRA1, HTRA2, HTRA3, HTRA4, HTT, HUNK, HUS1, HUS1B, HUWE1, HVCN1, HYAL2, HYAL3, HYCC1, HYCC2, HYDIN, HYI, HYKK, HYOU1, HYPK,
IAH1, IARS1, IARS2, IBA57, IBTK, ICA1, ICA1L, ICAM1, ICAM2, ICAM3, ICAM4, ICAM5, ICE1, ICE2, ICMT, ICOS, ID1, ID2, ID3, ID4, IDE, IDH1, IDH2, IDH3A, IDH3B,
IDH3G, IDI1, IDNK, IDO1, IDS, IDUA, IER2, IER3IP1, IER5, IER5L, IFFO1, IFFO2, IFI16, IFI30, IFI35, IFI44L, IFI6, IFIH1, IFIT1, IFIT2, IFIT5, IFITM1, IFITM10, IFITM2, IFITM3,
IFITM5, IFNAR1, IFNAR2, IFNB1, IFNG, IFNGR1, IFNGR2, IFNL1, IFNLR1, IFRD1, IFRD2, IFT122, IFT140, IFT172, IFT20, IFT22, IFT25, IFT27, IFT38, IFT43, IFT46, IFT52, IFT54, IFT56, IFT57,
IFT70A, IFT70B, IFT74, IFT80, IFT81, IFT88, IGBP1, IGDCC3, IGDCC4, IGF1, IGF1R, IGF2, IGF2BP1, IGF2BP2, IGF2BP3, IGF2R, IGFALS, IGFBP1, IGFBP2, IGFBP3, IGFBP4, IGFBP5, IGFBP6, IGFBP7, IGFBPL1,
IGFL1, IGFL4, IGFLR1, IGFN1, IGHG3, IGHMBP2, IGHV1-18, IGHV1-2, IGHV1-24, IGHV1-3, IGHV1-45, IGHV1-46, IGHV1-69-2, IGHV7-4-1, IGHV7-81, IGKC, IGKV1-6, IGKV1OR2-108, IGKV4-1, IGKV6D-41, IGLC1, IGLC7, IGLJ1, IGLJ3, IGLJ4,
IGLJ5, IGLJ6, IGLJ7, IGLL1, IGLL5, IGLV1-36, IGLV1-40, IGLV1-44, IGLV1-47, IGLV1-51, IGLV10-54, IGLV11-55, IGLV2-23, IGLV2-8, IGLV3-1, IGLV3-10, IGLV3-12, IGLV3-16, IGLV3-19, IGLV3-21, IGLV3-22, IGLV3-25, IGLV3-27, IGLV3-32, IGLV3-9,
IGLV4-3, IGLV4-60, IGLV4-69, IGLV5-52, IGLV6-57, IGLV7-43, IGLV7-46, IGLV9-49, IGSF11, IGSF21, IGSF22, IGSF23, IGSF3, IGSF6, IGSF8, IGSF9, IGSF9B, IHH, IKBIP, IKBKB, IKBKE, IKBKG, IKZF1, IKZF2, IKZF3,
IKZF4, IKZF5, IL10, IL10RA, IL10RB, IL11, IL11RA, IL12A, IL12B, IL12RB1, IL12RB2, IL13, IL13RA1, IL13RA2, IL15, IL15RA, IL16, IL17B, IL17C, IL17D, IL17RA, IL17RB, IL17RC, IL17RD, IL17RE,
IL17REL, IL18, IL18BP, IL18R1, IL19, IL1R1, IL1R2, IL1RAP, IL1RAPL1, IL1RAPL2, IL1RN, IL20, IL21R, IL22RA1, IL23A, IL23R, IL24, IL25, IL27, IL27RA, IL2RB, IL3, IL31, IL32, IL34,
IL36R, IL37, IL4, IL40, IL4I1, IL4R, IL5, IL5RA, IL6, IL6R, IL6ST, IL7R, IL9, IL9R, ILDR1, ILDR2, ILF2, ILF3, ILK, ILKAP, ILRUN, IMMP1L, IMMP2L, IMMT, IMP3,
IMP4, IMPA2, IMPACT, IMPDH1, IMPDH2, IMPG1, INA, INAFM1, INAFM2, INAVA, INCA1, INCENP, INF2, ING1, ING2, ING3, ING4, ING5, INHA, INHBA, INHBB, INHBC, INHBE, INIP, INKA1,
INKA2, INMT, INMT-MINDY4, INO80, INO80B, INO80B-WBP1, INO80C, INO80D, INO80E, INPP1, INPP4A, INPP4B, INPP5A, INPP5B, INPP5D, INPP5E, INPP5F, INPP5J, INPP5K, INPPL1, INS, INS-IGF2, INSC, INSIG1, INSIG2,
INSL3, INSL6, INSM1, INSM2, INSR, INSRR, INSYN1, INSYN2A, INSYN2B, INTS1, INTS11, INTS12, INTS13, INTS14, INTS15, INTS2, INTS3, INTS4, INTS5, INTS6, INTS7, INTS8, INTS9, INTU, INVS,
IP6K1, IP6K2, IP6K3, IPCEF1, IPMK, IPO11, IPO13, IPO4, IPO5, IPO7, IPO8, IPO9, IPPK, IQANK1, IQCB1, IQCC, IQCE, IQCF1, IQCF3, IQCF5, IQCH, IQCK, IQCM, IQCN, IQGAP1
